Organism: Caenorhabditis elegans
Source: Gene Ontology annotations
Aspect: cellular component
Evidence codes: EXP inferred from experiment; IBA biological aspect of ancestor; IDA direct assay; IEA electronic annotation; IMP mutant phenotype

Genes annotated directly (25):
- jac-1 (Fibronectin type-III domain-containing protein;Juxtamembrane domain-associated catenin): is active in, IBA | located in, IDA PMID:12847081; IEA
- let-502 (Rho-associated protein kinase let-502): located in, IDA PMID:14522875
- hmp-2 (Armadillo/beta-catenin-like repeat protein;Beta-catenin-like protein hmp-2): is active in, IBA | located in, IDA PMID:21575624; EXP PMID:25850673; IDA PMID:9531567; IEA
- magi-1 (Guanylate kinase;Membrane-associated guanylate kinase, WW and PDZ domain-containing protein 2;PDZ domain-containing protein): located in, IDA PMID:19242552
- pat-4 (Integrin-linked protein kinase homolog pat-4): located in, IDA PMID:12015115
- kin-20 (Casein kinase I isoform delta): located in, IDA PMID:31910362; IEA
- srgp-1 (Rho-GAP domain-containing protein): located in, IDA PMID:21059849
- zoo-1: located in, IDA PMID:18718757
- pix-1 (SH3 domain-containing protein): located in, IDA PMID:24732978
- erm-1 (Moesin/ezrin/radixin homolog 1): is active in, IBA | located in, IEA
- mel-11 (cGMP-dependent protein kinase interacting domain-containing protein): located in, IDA PMID:14522875
- pxl-1 (Paxillin homolog 1): located in, IDA PMID:21633109; IEA
- nmy-1 (Myosin-11): located in, IDA PMID:14522875
- hmp-1 (Alpha-catenin-like protein hmp-1;Vinculin): is active in, IBA | located in, EXP PMID:25850673; IDA PMID:9531567; IEA
- hmr-1 (Cadherin-related hmr-1): is active in, IBA | located in, IDA (part of Z2; part of Z3) PMID:22675206; EXP PMID:25850673; IDA (part of hypodermal cell; part of intestinal cell) PMID:25858456; IDA PMID:9531567; 1 more
- lon-1 (Protein lon-1;SCP domain-containing protein): located in, IDA (part of hypodermal cell; part of obsolete hypodermal seam cells) PMID:11867534
- bar-1 (Beta-catenin/armadillo-related protein 1): is active in, IBA | located in, IDA PMID:9716532
- dlg-1 (Disks large homolog 1): located in, IDA PMID:11694581; IEA
- unc-97 (LIM domain-containing protein unc-97): located in, IDA PMID:9885243; IEA
- nfm-1 (FERM domain-containing protein): is active in, IBA | located in, IEA
- deb-1 (Vinculin): is active in, IBA | located in, IEA
- ajm-1: located in, IDA PMID:11715019; IEA
- apr-1 (Adenomatous polyposis coli protein;Adenomatous polyposis coli protein-related protein 1): located in, IDA PMID:10766743; IEA
- itx-1 (InTestinal NeureXin-like): located in, IDA PMID:21055481
- ptp-3 (Tyrosine-protein phosphatase Lar-like;protein-tyrosine-phosphatase): located in, IDA PMID:11959824; IMP PMID:11959824; IEA

Genes annotated directly: is active in, IBA (14):
- afd-1 (Afadin;FHA domain-containing protein;PDZ domain-containing protein)
- alp-1 (LIM zinc-binding domain-containing protein;PDZ and LIM domain protein Zasp)
- ape-1 (Apoptotic enhancer 1 protein)
- cdh-1 (Cadherin domain-containing protein)
- cdh-12 (Cadherin domain-containing protein)
- cdh-5 (Cadherin domain-containing protein)
- cdh-7 (Cadherin domain-containing protein)
- cdh-8 (Cadherin domain-containing protein)
- fmi-1 (Cadherin EGF LAG seven-pass G-type receptor fmi-1)
- igcm-3 (Ig-like domain-containing protein)
- magu-2 (MAGUK p55 subfamily member 5)
- par-3 (PDZ domain-containing protein;Partitioning defective protein 3)
- wrm-1 (Armadillo repeat-containing protein wrm-1)
- ZK1321.4 (PDZ domain-containing protein)

Genes annotated directly: located in, IEA (11):
egl-8, frm-1, frm-2, frm-3, gip-2, noca-1, pac-1, picc-1, ptc-3, sorb-1, tbg-1

Complexes and other annotated entities (1):
- Catenin-Cadherin complex: located in, EXP PMID:25850673

GO term: adherens junction
A cell-cell junction composed of the epithelial cadherin-catenin complex. The epithelial cadherins, or E-cadherins, of each interacting cell extend through the plasma membrane into the extracellular space and bind to each other. The E-cadherins bind to catenins on the cytoplasmic side of the membrane, where the E-cadherin-catenin complex binds to cytoskeletal components and regulatory and signaling molecules.
Identifier: GO:0005912
Synonyms: cell-cell adherens junction
Parent terms: is a cell-cell junction
